Transcription factor: ZNF350 (zinc finger protein 350)
Species: Homo sapiens
Database: ChEA3 tissue library, retina
Content: genes co-expressed with the factor in samples of this tissue

Co-expressed genes (300):
ZNF606, ZNF614, ZNF737, ZNF211, ZNF841, ZNF134, KDM6A, ZNF132, ZNF227, ZNF180, ZNF253, ZNF615, ZNF776, ZNF763, ZNF649, C21orf91, ZIK1, ZNF181, ZNF112, ZNF491, ZNF627, ZNF417, ZNF607, ZNF304, ZNF461,
ZNF254, ZNF551, ZNF329, ZNF790, ZNF136, ZNF671, ZNF175, TMLHE, ZNF260, RBM39, ZNF155, ZNF577, CRNKL1, TAF9B, TTC3, ZNF586, ARMCX5, ZNF418, ZNF443, RP11-255H23.2, ZNF24, ZNF550, ZNF528, ZNF708, ZNF616,
ZNF160, ZNF43, DYRK1A, GPRASP3, ZNF135, ZNF558, OFD1, ZNF334, HDX, ADNP, DLG3, ZFP3, SUGP2, ZNF337, ZNF700, ZNF182, INTS6L, ZNF559, AC006116.22, RSPH14, RP5-981L23.2, ZNF626, ZNF582, BRWD3, ZNF433,
MTMR3, ZNF230, ZSWIM3, RBM12, PAXBP1, ZNF420, ZNF555, ZNF222, ZNF133, DPY19L3, ZNF154, ZNF507, SPIN3, GPCPD1, ZNF836, LRRC37B, ZNF663P, SS18L1, ZNF302, CBFA2T2, ZNF772, AC074141.3, CEP95, PCMTD2, CECR2,
NHS, ZFP30, ZBTB33, POLR3F, TAF1, LTN1, CH17-258A22.4, IPO5P1, LRRC28, RBMX, KIZ, ZMAT1, ZNF781, CARD8, MORC3, GPRASP2, PAFAH1B1, ZFP90, ZNF711, VN1R1, CHD6, MSI2, HMGN1, PJA1, RTL5,
PRPSAP2, FMR1, ZNF594, DDX17, RBBP9, PIAS1, YPEL1, AMZ2P1, BRWD1, HPS4, ATRX, CRKL, ZNF610, ZNF709, ZNF404, WNK3, ZNF146, TSPYL3, NEXMIF, ZNF880, SYNRG, CTPS2, GABPA, ZNF137P, EIF3L,
ZIM2, SPRY3, SRRD, HDAC6, TCP11X2, HTATSF1, PANK2, ULK2, ZNF780B, PCYT1B, ZNF416, TMEM170A, SON, ZBTB14, ZFP14, DRICH1, ZNF397, ERVK3-1, ZNF536, RRAGB, ZNF343, PATZ1, KAT14, USP16, RALGAPA2,
ZNF570, ZNF845, MSL1, MAGOH2P, ZNF567, ZNF473, ZNF45, EWSR1, ZFP1, ZNF382, SRSF6, ZNF549, ZNF83, ZNF14, ZNF565, MAP2K4, CASC3, ZNF20, HSDL1, PEG3, PAK5, CTD-2027I19.2, RAB28P5, HMG20A, CTD-3018O17.5,
USP51, PCDH19, ZNF816, ZNF587, POLI, VN1R108P, C22orf39, RAB39B, ZNF439, NRIP1, ZNF613, STAG2, RP4-669P10.19, SMIM17, COIL, NINL, LAMTOR3, PPM1D, RPRD1B, ZNF559-ZNF177, ZNF792, CES5AP1, ZNF419, LRCH2, GOLGA6L9,
ZNF266, RAB11FIP1P1, ZNF234, MAGEE2, ZNF682, RABEP1, ZNF543, IFT52, TADA2A, WSB1, DNAAF9, TCEAL7, ZNF264, MBTD1, NCOA5, ZIC3, ZNF226, CRYZL1, GOSR1, MOSMO, RALGPS1, ANP32A, ZNF833P, RHOT1, VEZF1,
SPAG9, ZSCAN26, ZNF529, ZNF821, ELP2, EPX, LUC7L3, ZNF609, RBL2, BLCAP, OGT, BSPH1, PKNOX1, ZNF432, WDR44, ARMCX4, PIK3C3, NLGN4X, ZNF844, MROH8, SETD4, SMARCE1, RGL4, CHIC1, THOC2,
TM2D3, BEX4, NXF2B, COQ7, ZNF624, IFT27, KDM3B, ST13, PAK3, ARMCX1, NAP1L3, FAM161A, GPM6B, SMAD4, RP11-437B10.1, AC074141.1, ANKDD1A, ZNF569, ATOSA, MMD, NUDT11, GSPT2, PHF8, RFPL3S, CDH20
